L-alanine catabolic process
Schizosaccharomyces pombe, Gene Ontology annotations

The chemical reactions and pathways resulting in the breakdown of L-alanine.

Identifier: GO:0042853
Synonyms: L-alanine breakdown; L-alanine catabolism; L-alanine degradation
Parent terms: is a amino acid catabolic process; is a proteinogenic amino acid catabolic process
Aspect: biological process
Evidence codes: IC inferred by curator; IEA electronic annotation; ISO sequence orthology

Genes annotated directly (2):
- alt1 (alanine aminotransferase Alt1): involved in, IC; IEA
- SPOM_SPAC1039.07C (alanine-glyoxylate transaminase): involved in, ISO
